Organism: Homo sapiens
Source: DisGeNET, all sources
Class: Disease or Syndrome

Score 0.1 to 0.3 (4):
- CFTR (CF transmembrane conductance regulator)
- PRSS1 (serine protease 1)
- SPINK1 (serine peptidase inhibitor Kazal type 1)
- CTRC (chymotrypsin C)

Score below 0.1, mostly text-mined (2):
SMAD7, MIR21

Disease: Biliary hyperplasia
UMLS: C3686778
